Organism: Pseudomonas aeruginosa PAO1
Source: Gene Ontology annotations
Aspect: biological process
Evidence codes: IBA biological aspect of ancestor; IEA electronic annotation

Genes annotated directly (1):
- metK: involved in, IEA; IBA

GO term: S-adenosylmethionine biosynthetic process
The chemical reactions and pathways resulting in the formation of S-adenosylmethionine, S-(5'-adenosyl)-L-methionine, an important intermediate in one-carbon metabolism.
Identifier: GO:0006556
Synonyms: S-adenosyl methionine biosynthesis; S-adenosyl methionine biosynthetic process; S-adenosylmethionine anabolism; S-adenosylmethionine biosynthesis; S-adenosylmethionine formation; S-adenosylmethionine synthesis
Parent terms: is a sulfur compound biosynthetic process; is a S-adenosylmethionine metabolic process
